microRNA set: Fluid shear stress and atherosclerosis
Species: Rattus norvegicus
Database: miEAA, KEGG mature

microRNAs (46):
- rno-let-7a-5p
- rno-let-7d-5p
- rno-let-7e-5p
- rno-miR-1-3p
- rno-miR-124-3p
- rno-miR-125a-5p
- rno-miR-130a-3p
- rno-miR-132-3p
- rno-miR-133a-5p
- rno-miR-141-3p
- rno-miR-143-3p
- rno-miR-146a-5p
- rno-miR-150-5p
- rno-miR-15b-5p
- rno-miR-16-5p
- rno-miR-181a-5p
- rno-miR-181d-3p
- rno-miR-190a-5p
- rno-miR-199a-5p
- rno-miR-200a-3p
- rno-miR-203a-3p
- rno-miR-21-5p
- rno-miR-221-5p
- rno-miR-24-3p
- rno-miR-27b-3p
- rno-miR-290
- rno-miR-292-5p
- rno-miR-29a-3p
- rno-miR-29b-1-5p
- rno-miR-29b-3p
- rno-miR-29c-3p
- rno-miR-30a-5p
- rno-miR-30b-5p
- rno-miR-30c-1-3p
- rno-miR-30c-5p
- rno-miR-30e-5p
- rno-miR-338-3p
- rno-miR-34a-5p
- rno-miR-350
- rno-miR-382-5p
- rno-miR-384-5p
- rno-miR-494-3p
- rno-miR-664-3p
- rno-miR-93-5p
- rno-miR-99a-5p
- rno-miR-9a-5p
